Organism: Homo sapiens
Source: Harmonizome dataset GeneRIF Biological Term Annotations
Set type: biological term
Association: gene-biological term associations from literature-supported statements describing functions of genes
Measurement: association by literature curation

Genes (559):
ABCB1 ABCD2 ABL1 ACTN1 ADAM10 AHR AIF1 AJUBA AKT1 ALCAM AMER1 AMHR2 ANGPT1 APC APC2 APLN AR AREG ARHGEF7 ARRB1 ARRB2 ATOH1 AURKA AXIN1 AXIN2
BAMBI BANP BAX BCAR1 BCL2L1 BCL9 BCL9L BCR BECN1 BEX2 BIRC5 BMI1 BMP2 BMP4 BMPR2 BRAF BRCA1 BRD7 BTRC CACYBP CALCA CALCOCO1 CALR CAPN2 CARM1
CASP3 CASP8 CASR CAV1 CBL CBY1 CCAR1 CCN1 CCN4 CCNB1 CCNC CCND1 CD34 CD4 CD44 CD82 CDC42 CDH1 CDH11 CDH2 CDH5 CDHR2 CDHR5 CDK2 CDK8
CDKN1A CDKN1B CDKN2A CDX2 CDX4 CEACAM1 CGA CHD8 CHUK CLDN1 CLDN3 CLDN4 CLDN7 COL18A1 COPS5 CREB1 CREBBP CRP CRYAB CSNK1A1 CSNK1E CSNK2A1 CSNK2A2 CSNK2B CTBP1
CTNNA1 CTNNA3 CTNNAL1 CTNNB1 CTNNBIP1 CTNNBL1 CTNND1 CTSB CUL4B CXCL12 CXCR4 CXXC4 CYP19A1 CYP1A1 DAB2 DACT1 DACT2 DAPK2 DCN DDT DDX5 DEK DHFR DKK1 DKK3
DLG5 DLL4 DNAJB6 DOCK4 DSC2 DSC3 DSG1 DSG3 DVL1 DVL2 DVL3 E2F1 EDN1 EDNRA EGF EGFR EGR1 EIF3I ELAVL1 ELF3 EMD EN1 EP300 EPB41 EPCAM
ERBB2 ERBIN ESR1 ESR2 ESRRA EXOC3 EZH2 F2R FAF1 FANCL FAS FASN FBLIM1 FERMT2 FGF2 FGF9 FGFR4 FHL2 FILIP1 FLII FLT3 FOSL1 FOXA1 FOXA2 FOXM1
FOXO3 FOXO4 FRAT1 FSCN1 FUS FZD10 FZD6 FZD9 GAD1 GAS2 GATA4 GBP1 GCGR GJA1 GLCE GLI1 GNAQ GPC6 GPR84 GPX2 GSK3A GSK3B HAS2 HDAC6 HDAC7
HGF HIF1A HINT1 HNF1A HNF4A HOXA10 HOXA9 HPGD HPSE HRAS HSPA5 HSPB1 HSPD1 HTT ID3 IFNG IGF1 IGF1R IGF2 IGF2BP1 IGFBP2 IHH IL1B IL24 IL3
IL6ST ILK IQGAP1 IRF8 IRS1 ISL1 JADE1 JAK3 JAKMIP1 JUN JUP KANK1 KAT2A KCNA5 KCNH2 KCNMA1 KCNQ1 KDM1A KHSRP KIT KLF4 KLF6 KLF8 KMT2A KMT2D
KRAS KRT31 LAMB1 LATS2 LCK LECT2 LEF1 LEFTY1 LEP LETMD1 LGALS3 LGR5 LHX4 LIN7C LMNA LNX1 LRP5 LRP6 LZTFL1 LZTS2 MALAT1 MAML1 MAP2K1 MAP3K11 MAP3K14
MAPK1 MAPK14 MAPK3 MAPK8 MARCKS MCC MCL1 MEF2C MET MGMT MIR142 MIR145 MIR148A MIR155 MIR17 MIR182 MIR200A MIR200C MIR21 MIR214 MIR221 MIR25 MIR320A MIR33A MIR34A
MIR494 MITF MKI67 MLH1 MME MMP13 MMP14 MMP2 MMP7 MMP9 MS4A1 MSH2 MST1R MSTN MSX1 MTA1 MTAP MTDH MTOR MUC1 MUC16 MUC2 MUC4 MUC5AC MUC6
MYC MYCN NAA10 NANOG NCOA2 NEK2 NEWENTRY NFKB1 NHERF1 NHERF2 NKX2-5 NME1 NOB1 NOTCH1 NPHP4 NR1I3 NR3C1 NR4A1 NR5A2 NRIP1 OCLN PAEP PAK1 PARK7 PARP1
PCGF6 PCNA PDCD4 PDGFB PDIA3 PECAM1 PER2 PGK1 PHB1 PHLPP1 PIK3CA PIK3CG PIK3R1 PIK3R2 PIN1 PIP5K1C PITX2 PKD1 PKM PLA2G1B PLA2G4A PLCG1 PLK1 PLPP3 PML
POLR2A POU5F1 PPARD PPARG PPP1CA PPP1CC PPP2R2A PRKACA PRKAR1A PRKCA PRKCD PRKCI PRKCZ PRKD1 PRKG1 PROM1 PSEN1 PSMD10 PTEN PTGER2 PTGER4 PTGS2 PTH1R PTHLH PTK2
PTK2B PTK6 PTPN11 PTPN13 PTPN6 PTPRK PTPRO PTPRU PTPRZ1 PTTG1 PXN PYGO2 RAC1 RACK1 RASA1 RB1 RB1CC1 RBL2 RELA RET RGN RLN2 RNF220 ROCK2 ROR2
RSPO1 RUNX2 RUNX3 RXRA S100A7 S100P SAPCD2 SCD SCRIB SENP2 SFN SFRP1 SFRP2 SFRP4 SFRP5 SHH SIAH1 SIRPA SIRT1 SLC12A6 SLC22A3 SLC2A1 SLC3A2 SLC7A11 SLIT2
SMAD1 SMAD2 SMAD3 SMAD4 SMAD7 SMC3 SMURF2 SNAI1 SNAI2 SNRK SOST SOX10 SOX17 SOX2 SOX4 SOX7 SOX8 SOX9 SPARC SPEN SPN SPP1 SPRY2 SRC SRSF1
SRSF9 SS18 STARD7 STAT3 STAT5A TADA2A TADA3 TAFAZZIN TBL1X TBL1XR1 TBX5 TCF4 TCF7 TCF7L1 TCF7L2 TEK TERT TGFB1 TGM2 TLE1 TMEM8B TMSB4X TNC TNFAIP3 TNFRSF10A
TNFRSF19 TNFSF10 TNFSF11 TNS4 TP53 TP53BP2 TP63 TPPP TRIB2 TRIM29 TRPC4 TRPC5 TRPM4 TRRAP TSC2 TWIST1 TWIST2 TXNIP UBE2B UBE2R2 UBR5 UFC1 UGCG USF2 USP34
USP7 USP9X VCAM1 VCL VDR VEGFA VEGFD VHL VIM VLDLR VWCE WIF1 WNT1 WNT16 WNT2 WNT2B WNT3 WNT3A WNT5A WNT5B WNT7A WNT9B WT1 WWOX WWTR1
XIAP YAP1 YWHAZ ZAP70 ZBP1 ZBTB33 ZEB1 ZG16B ZNF24

Set: betacatenin
